Organism: Macaca mulatta
Source: Gene Ontology annotations
Aspect: cellular component
Evidence codes: IEA electronic annotation

Genes annotated directly: located in, IEA (19):
ARF6, BIRC6, CAPG, CEP55, CHMP4C, CNTRL, EXOC1, EXOC2, EXOC7, IST1, KIF23, MICAL3, NUP62, PDCD6IP, RACGAP1, SNTB2, VPS4A, VPS4B, ZFYVE19

GO term: Flemming body
A cell part that is the central region of the midbody characterized by a gap in alpha-tubulin staining. It is a dense structure of antiparallel microtubules from the central spindle in the middle of the intercellular bridge.
Identifier: GO:0090543
Parent terms: is a cellular anatomical structure; part of midbody
